# HP_METHYLMALONIC_ACIDURIA

Organism: Homo sapiens
Source: MSigDB 2026.2.Hs, Human Phenotype Ontology

Methylmalonic aciduria. Increased concentration of methylmalonic acid in the urine. [https://orcid.org/0000-0002-0736-9199]

Members (27):
THAP11 MMACHC PRDX1 LMBRD1 ABCD4 MMADHC IARS2 MMAB MLYCD HCFC1 MTR SFXN4 SUCLA2 ETFB MCEE ETFA MMUT ETFDH CD320 MTRR ACSF3 SUCLG1 ALDH6A1 TCN2 TAMM41
MMAA CBLIF

Exact source: HP:0012120
